abnormality of fontanelles
Homo sapiens, Harmonizome dataset HPO Gene-Disease Associations

An abnormality of the fontanelle. (Human Phenotype Ontology, HP_0011328)

Link: http://compbio.charite.de/hpoweb/showterm?id=HP:0011328
Set type: phenotype
Association: gene-phenotype associations by mapping disease genes to disease phenotypes
Measurement: association by data aggregation

Genes (87):
ABCD3 ACE ADAMTS2 AGT AGTR1 ALDH18A1 ALG1 ALPL AMER1 ANTXR1 ARX ASPA ATP6V0A2 ATP7A ATR B3GLCT BANF1 BMPER CDKN1C CHST14 COL11A1 COL1A1 COL1A2 CREBBP CRTAP
CTSD CTSK CYP27B1 CYP2R1 DCHS1 ERCC1 ETFA ETFB ETFDH FAM111A FAM20C FAT4 FGFR2 FIG4 FLNA GNPAT H19 HOXD13 HPGD HRAS HSD17B4 INPPL1 KCNQ1OT1 KIF7 LMNA
LRP2 MASP1 MED12 MMP2 MSX2 MVK MYCN NSD1 ORC1 P3H1 PAX8 PEX1 PEX13 PEX14 PEX19 PEX5 PIEZO2 PIGA PTDSS1 PYCR1 RBM10 REN RNU4ATAC ROR2 RPS6KA3
RUNX2 SEC23A SETBP1 SKI SLC34A3 SOX9 TBCE TSHB UBR1 VDR WNT5A ZMPSTE24
